Organism: Homo sapiens
Source: Harmonizome
Gene-disease associations curated from genetic association studies

## choriocarcinoma; hydatidiform mole; uterine neoplasms
disease cluster belonging to disease group cancer (Genetic Association Database)
Genes: IL18

## cholesterol, hdl; triglycerides; cholesterol, ldl; lipoprotein; fatty acid; uric acid
disease cluster belonging to disease group metabolic (Genetic Association Database)
Genes: LEPR

## coronary disease; obesity
disease cluster belonging to disease group cardiovascular (Genetic Association Database)
Genes: APOE, LPL

## alcoholism; alcoholic psychosis
disease cluster belonging to disease group chemdependency (Genetic Association Database)
Genes: HTR2A

## arthritis; spondyloarthropathies
disease cluster belonging to disease group immune (Genetic Association Database)
Genes: CD14, TNF

## common variable immunodeficiency; lymphoproliferative disorders
disease cluster belonging to disease group immune (Genetic Association Database)
Genes: XIAP

## hay fever; nasal obstruction; rhinitis, allergic, perennial; rhinitis, allergic, seasonal
disease cluster belonging to disease group immune (Genetic Association Database)
Genes: CD14

## chronic tension-type headache
disease cluster belonging to disease group other (Genetic Association Database)
Genes: SLC6A4

## cardiovascular diseases; ischemia
disease cluster belonging to disease group cardiovascular (Genetic Association Database)
Genes: APOB

## breast neoplasms; breast neoplasms, male; mammary neoplasms; neoplasms, prostatic; ovarian neoplasm; ovarian neoplasms; prostatic neoplasms
disease cluster belonging to disease group cancer (Genetic Association Database)
Genes: BRCA1, BRCA2

## neoplasms, multiple primary
Genes: SULT1A1

## abruptio placentae; fetal death; fetal growth retardation; intrauterine growth retardation; placenta abruptio; placenta diseases; thrombophilia
disease cluster belonging to disease group reproduction (Genetic Association Database)
Genes: F2, F5

## coronary artery disease; coronary restenosis; hyperplasia
disease cluster belonging to disease group cardiovascular (Genetic Association Database)
Genes: ACE, MTHFR

## antiphospholipid syndrome; arterial occlusive diseases; blood coagulation disorders, inherited; cardiomyopathy, dilated; heart defects, congenital; heart diseases; thrombophilia; thrombosis
disease cluster belonging to disease group immune (Genetic Association Database)
Genes: F2, F5

## hemorrhage; recurrence; thromboembolism; thrombophilia
disease cluster belonging to disease group cardiovascular (Genetic Association Database)
Genes: F2, F5

## ischemia; peripheral vascular diseases
disease cluster belonging to disease group cardiovascular (Genetic Association Database)
Genes: F2, F5

## dental plaque; gingival hemorrhage; gingival recession; periodontal attachment loss; periodontal pocket; periodontitis
disease cluster belonging to disease group immune (Genetic Association Database)
Genes: IL1A, IL1B

## asthma; allergic rhinitis
disease cluster belonging to disease group immune (Genetic Association Database)
Genes: FCGR1A, IFNGR1, IL4

## nephropathy, basement membrane
disease cluster belonging to disease group renal (Genetic Association Database)
Genes: COL4A3

## hypertension; pre-eclampsia; pregnancy complications; proteinuria
disease cluster belonging to disease group unknown (Genetic Association Database)
Genes: ADIPOQ

## adenocarcinoma, follicular; carcinoma, papillary; thyroid neoplasm; thyroid neoplasms
disease cluster belonging to disease group cancer (Genetic Association Database)
Genes: WDR3

## cicatrix; pyelonephritis; urinary tract infection; urinary tract infections
disease cluster belonging to disease group unknown (Genetic Association Database)
Genes: IL6

## graves disease; hashimoto disease; thyroiditis, autoimmune
disease cluster belonging to disease group immune (Genetic Association Database)
Genes: CTLA4, CYP27B1

## hepatitis c, chronic; liver diseases, parasitic; schistosomiasis
disease cluster belonging to disease group infection (Genetic Association Database)
Genes: LTA

## sex steroid hormone blood levels
disease cluster belonging to disease group aging (Genetic Association Database)
Genes: SHBG

## myocardial infarction; ventricular remodeling
disease cluster belonging to disease group cardiovascular (Genetic Association Database)
Genes: ACE

## abortion, habitual; activated protein c resistance; infertility, female; thrombophilia
disease cluster belonging to disease group reproduction (Genetic Association Database)
Genes: F2, F5, MTHFR

## triglycerides; cholesterol, ldl; lipoproteins
disease cluster belonging to disease group metabolic (Genetic Association Database)
Genes: MTTP

## hiv infections; hyperbilirubinemia; [x]human immunodeficiency virus disease
disease cluster belonging to disease group infection (Genetic Association Database)
Genes: ABCB1, UGT1A1

## blast crisis; hematologic neoplasms; leukemia, myelogenous, chronic, bcr-abl positive
disease cluster belonging to disease group cancer (Genetic Association Database)
Genes: GATA2


Collection: GAD Gene-Disease Associations
